microRNA set: regulation of rRNA stability (GO:0044357)
Species: Homo sapiens
Database: miEAA, GO Annotations indirect mature

microRNAs (3):
- hsa-let-7b-5p
- hsa-miR-25-3p
- hsa-miR-3177-3p
